# Leukemia_Stumpel09_20genes_3C

Organism: Homo sapiens
Source: GeneSigDB
Tissue: Leukemia
Study organism: Human
Platform: Agilent Array (custom)
Source paper: PMID 19855078, TableS3c1

Table S3. The top 20 of genes most significantly hypermethylated in each genetic subtype of infant ALL (compared with the other subgroups) are listed in order of decreasing statistical significance Top20 Methylated in t(9;11)-positive cases: (permutation testing (global test): p-value=5e-04)

Genes (17):
CHID1, COQ10B, DOHH, GK, GPR50, HDAC6, KALRN, MORF4L2, PAPOLB, RUSC2, SLC35A2, SMYD5, TFB1M, TLX3, TMEM41B, ZBTB33, ZMYM3
